# pattern recognition receptor activity (GO:0038187)

Organism: Homo sapiens
Source: miEAA, GO Annotations indirect mature

microRNAs (265):
hsa-miR-143-3p, hsa-miR-6785-5p, hsa-miR-432-5p, hsa-miR-6511a-5p, hsa-miR-599, hsa-miR-4502, hsa-miR-548s, hsa-miR-6747-3p, hsa-miR-758-3p, hsa-miR-6769a-5p, hsa-miR-92a-3p, hsa-miR-3612, hsa-miR-6732-3p, hsa-miR-455-3p, hsa-miR-1-3p, hsa-miR-362-3p, hsa-miR-93-5p, hsa-miR-629-5p, hsa-miR-6770-5p, hsa-miR-122-5p, hsa-miR-26b-5p, hsa-miR-7161-5p, hsa-miR-424-5p, hsa-miR-431-5p, hsa-miR-3140-3p,
hsa-miR-106a-5p, hsa-miR-15a-5p, hsa-miR-3689a-3p, hsa-miR-1827, hsa-miR-6745, hsa-miR-137-3p, hsa-let-7b-5p, hsa-miR-148a-3p, hsa-miR-4731-5p, hsa-miR-1293, hsa-miR-149-3p, hsa-miR-23a-5p, hsa-miR-6776-5p, hsa-miR-105-5p, hsa-miR-186-3p, hsa-miR-320a-3p, hsa-miR-4643, hsa-miR-19a-3p, hsa-miR-3664-3p, hsa-let-7f-5p, hsa-miR-3658, hsa-miR-520a-3p, hsa-miR-655-3p, hsa-miR-6880-5p, hsa-miR-3613-3p,
hsa-miR-320c, hsa-miR-363-5p, hsa-miR-8073, hsa-miR-10a-5p, hsa-miR-19b-3p, hsa-miR-586, hsa-miR-522-3p, hsa-miR-548e-5p, hsa-miR-4768-3p, hsa-miR-6788-5p, hsa-miR-6079, hsa-miR-15b-5p, hsa-miR-7107-5p, hsa-miR-4533, hsa-miR-3689b-3p, hsa-miR-6766-5p, hsa-miR-365b-3p, hsa-miR-6506-5p, hsa-miR-1262, hsa-miR-6769b-5p, hsa-miR-7106-5p, hsa-miR-329-3p, hsa-miR-6780a-5p, hsa-let-7i-5p, hsa-miR-4725-5p,
hsa-miR-4728-5p, hsa-let-7a-5p, hsa-miR-378g, hsa-miR-6748-5p, hsa-miR-6859-5p, hsa-miR-9-5p, hsa-miR-877-5p, hsa-miR-30a-5p, hsa-miR-619-3p, hsa-miR-887-5p, hsa-miR-548u, hsa-miR-4786-5p, hsa-miR-3689e, hsa-miR-4458, hsa-let-7g-5p, hsa-miR-526b-3p, hsa-miR-5693, hsa-miR-3672, hsa-miR-3689c, hsa-miR-4284, hsa-miR-7851-3p, hsa-miR-150-5p, hsa-miR-6864-3p, hsa-miR-106b-5p, hsa-miR-302e,
hsa-miR-661, hsa-miR-4797-5p, hsa-miR-4635, hsa-miR-4476, hsa-miR-6736-5p, hsa-miR-4724-5p, hsa-miR-20a-5p, hsa-miR-4487, hsa-miR-3662, hsa-miR-219a-1-3p, hsa-miR-8087, hsa-miR-548c-3p, hsa-miR-3689f, hsa-miR-7-5p, hsa-miR-377-5p, hsa-miR-4701-3p, hsa-miR-3926, hsa-miR-6742-3p, hsa-miR-4433a-3p, hsa-miR-192-5p, hsa-miR-365a-3p, hsa-miR-1273h-5p, hsa-miR-4517, hsa-miR-603, hsa-miR-891b,
hsa-miR-3916, hsa-miR-21-5p, hsa-miR-4421, hsa-miR-4777-3p, hsa-miR-30a-3p, hsa-miR-6778-3p, hsa-miR-6756-5p, hsa-miR-3614-5p, hsa-miR-6876-5p, hsa-miR-539-5p, hsa-miR-17-5p, hsa-miR-4477a, hsa-miR-5692a, hsa-miR-6499-3p, hsa-miR-3689a-5p, hsa-miR-1910-3p, hsa-miR-3163, hsa-miR-665, hsa-miR-558, hsa-miR-520d-3p, hsa-miR-218-5p, hsa-miR-520h, hsa-miR-221-5p, hsa-miR-5089-5p, hsa-miR-593-3p,
hsa-miR-20b-5p, hsa-miR-30e-3p, hsa-let-7d-5p, hsa-miR-27a-5p, hsa-miR-6818-3p, hsa-miR-520f-3p, hsa-miR-215-5p, hsa-miR-16-5p, hsa-miR-3202, hsa-miR-142-3p, hsa-miR-154-5p, hsa-miR-92b-3p, hsa-miR-25-3p, hsa-miR-320b, hsa-miR-6779-5p, hsa-miR-10b-5p, hsa-miR-107, hsa-miR-555, hsa-miR-4483, hsa-miR-335-3p, hsa-miR-101-5p, hsa-miR-302b-3p, hsa-miR-520c-3p, hsa-miR-30c-1-3p, hsa-let-7c-5p,
hsa-miR-1303, hsa-miR-373-3p, hsa-miR-194-5p, hsa-miR-4768-5p, hsa-miR-5699-3p, hsa-miR-6516-5p, hsa-miR-6809-3p, hsa-miR-6831-5p, hsa-miR-30b-3p, hsa-miR-6755-3p, hsa-miR-302c-3p, hsa-miR-4789-3p, hsa-miR-4500, hsa-miR-32-5p, hsa-miR-3941, hsa-miR-4276, hsa-miR-4746-3p, hsa-miR-3125, hsa-miR-519d-3p, hsa-miR-512-3p, hsa-miR-520g-3p, hsa-miR-769-5p, hsa-miR-29b-3p, hsa-miR-6895-3p, hsa-miR-4518,
hsa-miR-4793-5p, hsa-miR-520b-3p, hsa-miR-3165, hsa-miR-372-3p, hsa-miR-30d-3p, hsa-miR-4650-3p, hsa-miR-335-5p, hsa-miR-190b-5p, hsa-miR-339-5p, hsa-miR-7977, hsa-miR-1253, hsa-miR-6866-5p, hsa-miR-8070, hsa-miR-4257, hsa-miR-367-3p, hsa-miR-3689b-5p, hsa-miR-3190-5p, hsa-miR-4712-3p, hsa-miR-1234-3p, hsa-miR-627-3p, hsa-miR-6086, hsa-miR-6861-5p, hsa-miR-3160-3p, hsa-miR-4537, hsa-miR-148b-3p,
hsa-miR-1266-5p, hsa-miR-4668-5p, hsa-miR-6799-5p, hsa-miR-3161, hsa-miR-4695-5p, hsa-miR-3927-3p, hsa-miR-146a-5p, hsa-miR-4698, hsa-miR-1250-3p, hsa-miR-34a-5p, hsa-let-7e-5p, hsa-miR-363-3p, hsa-miR-98-5p, hsa-miR-383-3p, hsa-miR-30c-2-3p, hsa-miR-6883-5p, hsa-miR-152-3p, hsa-miR-302d-3p, hsa-miR-1305, hsa-miR-1228-3p, hsa-miR-29b-2-5p, hsa-miR-650, hsa-miR-2467-3p, hsa-miR-124-3p, hsa-miR-374c-5p,
hsa-miR-4684-5p, hsa-miR-3529-3p, hsa-miR-302a-3p, hsa-miR-224-3p, hsa-let-7c-3p, hsa-miR-4999-3p, hsa-miR-8485, hsa-miR-6833-3p, hsa-miR-24-3p, hsa-miR-619-5p, hsa-miR-190a-5p, hsa-miR-520e-3p, hsa-miR-5589-5p, hsa-miR-4493, hsa-miR-375-3p
